# plasma membrane tubulation (GO:0097320)

Organism: Mus musculus
Source: miEAA, GO Annotations indirect mature

microRNAs (21):
- mmu-miR-129-5p
- mmu-miR-15a-5p
- mmu-miR-15b-5p
- mmu-miR-16-5p
- mmu-miR-1906
- mmu-miR-1907
- mmu-miR-195a-5p
- mmu-miR-223-3p
- mmu-miR-30e-5p
- mmu-miR-322-5p
- mmu-miR-340-5p
- mmu-miR-362-5p
- mmu-miR-375-3p
- mmu-miR-466d-5p
- mmu-miR-466i-5p
- mmu-miR-466k
- mmu-miR-466l-5p
- mmu-miR-466n-5p
- mmu-miR-497a-5p
- mmu-miR-669b-5p
- mmu-miR-669d-5p
